retinoic acid 4-hydroxylase activity
Sus scrofa, Gene Ontology annotations

Catalysis of the conversion of retinoic acid to 4-hydroxy-retinoic acid.

Identifier: GO:0008401
Parent terms: is a monooxygenase activity; is a oxidoreductase activity, acting on paired donors, with incorporation or reduction of molecular oxygen
Aspect: molecular function
Evidence codes: IEA electronic annotation

Genes annotated directly: enables, IEA (4):
CYP2W1, CYP26B1, CYP26C1, CYP26A1
